Gene class: Ciliopathy
Species: Homo sapiens
Database: Human Protein Atlas

Genes (173):
CC2D2A, DCDC2, PKHD1, TRIM32, DNAH1, PKD2, WDR35, KIF3B, DZIP1L, PIBF1, IFT54, BBS10, RSPH4A, BBS12, TOGARAM1, ODAD1, MKS1, DNAH5, HYDIN, IFT52, C2CD3, TCTN1, INVS, DYNLT2B, DNAAF6,
CCDC40, CEP164, KIAA0753, TMEM237, LZTFL1, INTU, DNAAF11, FAM161A, GLIS2, BBS7, POC1A, IFT56, KIAA0586, ARL3, NME5, NEK1, ATXN10, EVC2, PDE6D, DNAAF1, CCDC39, ARL6, CEP83, KIF7, DNAL1,
HYLS1, SUFU, ODAD4, RAB34, CCNO, DNAAF5, TMEM107, BBS5, DYNC2LI1, ARMC9, TTC12, DRC4, DYNC2I2, CFAP74, DNAJB13, CEP78, CEP290, DNAH7, CCDC32, CPLANE1, ARL13B, DNAAF4, CFAP298, DNAAF2, CFAP300,
CEP104, STK36, DRC1, NPHP3, CEP120, AHI1, IFT57, MCIDAS, BBIP1, TMEM231, TTC8, FAM149B1, IFT122, TMEM17, TULP3, IFT80, ALMS1, IFT172, DDX59, NEK10, CFAP410, NME8, DNAAF3, TXNDC15, CEP41,
FOXJ1, MRE11, IQCB1, ZNF423, TAPT1, RSPH1, RPGRIP1, DNAH11, DRC2, BBS2, NPHP4, ZMYND10, PKD1, IFT43, KIF14, SDCCAG8, WDPCP, PCARE, DNAI1, BBS9, DNAH9, ODAD3, CCDC28B, B9D2, TTC21B,
CFAP418, IFT140, ZRSR2, ZFYVE19, DYNC2H1, IFT27, WDR19, NEK8, ODAD2, CFAP53, TCTN3, OCRL, TMEM218, SPAG1, ARL2BP, OFD1, CSPP1, BRWD1, NPHP1, TMEM216, DYNC2I1, BBS4, RSPH9, DNAI2, TP73,
SCNM1, IFT74, CLXN, TCTN2, UMOD, MKKS, EVC, TMEM67, TMEM138, KATNIP, BBS1, INPP5E, DNAAF19, CFAP45, LRRC56, B9D1, GAS2L2, RPGRIP1L, ANKS6, IFT81, CENPF, DAW1, RPGR
